# Depressive Disorder, Major

Organism: Homo sapiens
Source: Harmonizome dataset dbGAP Gene-Trait Associations
Set type: trait
Association: gene-trait associations curated from genetic association studies
Measurement: genetic association by data aggregation from genome-wide association and other genetic association studies

Genes (26):
ATP6V1B2, SP4, PCLO, GNAI3, GRM7, SHC4, MKLN1, ZCCHC14, DVL3, PARP15, ATXN7L2, LY86, TRPS1, ANPEP, ANO6, ALK, NEFM, CWF19L1, ZCCHC7, MROH2A, BABAM2, ZNF333, WWC2, CDH12, PTK2B,
PTPRT
